Organism: Homo sapiens
Source: Harmonizome dataset CCLE Cell Line Gene CNV Profiles
Set type: cell line
Association: gene-cell line associations by copy number variation of gene across cell lines
Measurement: copy number variation by microarray

High copy number (349):
BTN3A3, MIR5189, ZFPM1, LOC400548, CIBAR2, LOC727710, LINC00311, MIR5093, ZNF469, BANP, CKMT1A, COX4I1, KLHDC4, IL17C, MVD, CYBA, CARMIL1, MTG1, ZDHHC7, CRISPLD2, MAP1LC3B, C16orf95, FBXO31, JPH3, SLC7A5,
CA5A, MIR1910, CLMB, GINS2, KIAA0513, GSE1, EMC8, DYNLRB2, FRMD5, SNAI3, SNAI3-AS1, RNF166, MIR4722, CTU2, SYCE1L, EPHA6, MAF, OR4F15, OR4F6, MIR3182, HSBP1, MIR4719, KLHL36, COTL1, LOC100287036,
SPATA2L, SPATA33, CHMP1A, CDK10, SNORD68, DPEP1, SPG7, FOXF1, CPNE7, FENDRR, MTHFSD, FOXC2, FLJ30679, FOXL1, RPL13, DNAAF1, HSDL1, LOC400558, LINC00304, ACSF3, SLC22A31, CDH15, ZNF778, LOC146513, LINC00917,
KCNG4, TAF1C, ADAD2, PABPN1L, TRAPPC2L, APRT, CDT1, GALNS, PIEZO1, AP1G1, PMFBP1, SNORD71, PKD1L3, DHODH, SNORA70D, PHLPP2, IST1, ATXN1L, ZNF821, TAT, CMTR2, MARVELD3, CHST4, ZNF19, CALB2,
ZNF23, MEAK7, USP10, NUDT7, ADAMTS18, GPM6A, ZCCHC14, OSGIN1, MLYCD, WFDC1, MBTPS1, NECAB2, HSD17B2, SLC38A8, CBFA2T3, LOC100129617, DHX38, TXNL4B, HP, HPR, IRF8, ZFHX3, LOC100506172, HCCAT5, VPS9D1,
VPS9D1-AS1, FCSK, DDX19A, ST3GAL2, LOC100506083, DDX19B, AARS1, EXOSC6, ATP2C2, SDR42E1, NUDT4, ANKRD11, CLEC3A, URAHP, GAS8-AS1, PRDM7, DBNDD1, GLG1, GABARAPL2, TERF2IP, KARS1, ADAT1, TMEM170A, CHST6, VAT1L,
PSMD7, SPIRE2, ZNF276, ZFP1, MPHOSPH6, CTRB2, LDHD, CFDP1, AFG3L1P, WDR59, RFWD3, SMG1P7, MLKL, FA2H, PLCG2, MIR4720, GAN, LCE3B, SNORD111B, SNORD111, COG4, CENPN, ATMIN, CMC2, GCSH,
C16orf46, CTRB1, BCAR1, FANCA, ZNRF1, CENPBD1P, MTSS2, VAC14, VAC14-AS1, IL34, BCO1, MON1B, DRC4, MC1R, TCF25, TUBB3, CDH13, DEF8, PKD1L2, SF3B3, HYDIN, CNTNAP4, CMIP, TMEM231, ZC3H18,
CHST5, SPRY1, LINC01091, TRANK1, LCE3C, LOC645166, MIR5087, NBPF10, GJA8, GJA5, NEU4, GPHRB, AFG2A, HJV, PDZK1, PDIA3P1, CHD1L, ACP6, BCL9, POLR3C, GNRHR2, RBM8A, TXNIP, NUDT17, CRCT1,
LCE5A, LCE3E, LCE3D, CRNN, ANKRD35, PIAS3, PEX11B, CD160, GPHRA, PRKAB2, LINC00624, FMO5, LIX1L, POLR3GL, ANKRD34A, BLOC1S6, RHD, FLG, FLG2, EIF3J, EIF3J-DT, ITGA10, CTDSPL2, DUOXA1, DUOXA2,
DUOX1, LOC728989, SHF, MIR147B, COXFA4L3, SLC30A4, HMGN2P46, LOC388692, RPL23AP7, GOLM2, SLC28A2, PATL2, B2M, SPG11, TERB2, HYDIN2, GATM, AFG2B, RPTN, TCHHL1, S100A11, TCHH, HRNR, TRIM69, SQOR,
S100A10, THEM4, THEM5, GOLGA6L9, LINGO4, TDRKH, C2CD4D, LOC100132111, RPS17, OAZ3, RIIAD1, MRPL9, RORC, RNF115, SPRR4, SPRR1A, DDAH1, UBE2Q2P2, LCE6A, SMCP, SPRR2C, SPRR2G, SPRR2F, LORICRIN, LELP1,
SPRR3, PRR9, SPRR1B, SPRR2D, SPRR2A, SPRR2B, CGN, MIR554, TUFT1, CELF3, SNX27, C1orf56, MLLT11, CDC42SE1, SEMA6C, TIPE2, LYSMD1, GABPB2, ANXA9, BNIPL, MINDY1, PRUNE1, CERS2, SETDB1, KPLCE,
LCE4A, LCE2A, LCE3A, LCE2D, LCE2B, LCE2C, LCE1C, IVL, GAL3ST2, LCE1A, LCE1B, TNFAIP8L2-SCNM1, SCNM1, VPS72, TMOD4, PGLYRP3, SPRR2E, PGLYRP4, S100A7A, LCE1F, NDUFAF4P1, COPS2, MIR4716, KPRP

Low copy number (147):
- SULT2B1 (sulfotransferase family 2B member 1)
- PDHX (pyruvate dehydrogenase complex component X)
- PSMC3 (proteasome 26S subunit, ATPase 3)
- CELF1 (CUGBP Elav-like family member 1)
- RAPSN (receptor associated protein of the synapse)
- SLC39A13 (solute carrier family 39 member 13)
- BNIP2 (BCL2 interacting protein 2)
- RETREG1 (reticulophagy regulator 1)
- SMARCA5 (SNF2 related chromatin remodeling ATPase 5)
- GUSBP5 (GUSB pseudogene 5)
- IL15 (interleukin 15)
- NOAZFP (nucleolar atypical zinc finger)
- PCDH18 (protocadherin 18)
- LINC00616 (long independently transcribed non-coding RNA 616)
- SLC7A11-AS1 (SLC7A11 antisense RNA 1)
- NOCT (nocturnin)
- KIAA1586 (KIAA1586)
- ZNF451 (zinc finger protein 451)
- PCDH10 (protocadherin 10)
- FGFR2 (fibroblast growth factor receptor 2)
- ELMOD2 (ELMO domain containing 2)
- UCP1 (uncoupling protein 1)
- CLGN (calmegin)
- USP38 (ubiquitin specific peptidase 38)
- SETD7 (SET domain containing 7, histone lysine methyltransferase)
- GYPA (glycophorin A (MNS blood group))
- CLEC18B (C-type lectin domain family 18 member B)
- GYPE (glycophorin E (MNS blood group))
- HHIP (hedgehog interacting protein)
- HHIP-AS1 (HHIP antisense RNA 1)
- ABCE1 (ATP binding cassette subfamily E member 1)
- CASP5 (caspase 5)
- SLC7A11 (solute carrier family 7 member 11)
- DUX4L7 (double homeobox 4 like 7 (pseudogene))
- CACNA1D (calcium voltage-gated channel subunit alpha1 D)
- SPECC1 (sperm antigen with calponin homology and coiled-coil domains 1)
- SCOC-AS1 (SCOC antisense RNA 1)
- SCOC (short coiled-coil protein)
- RAB33B (RAB33B, member RAS oncogene family)
- MGARP (mitochondria localized glutamic acid rich protein)
- NDUFC1 (NADH:ubiquinone oxidoreductase subunit C1)
- OTUD4 (OTU deubiquitinase 4)
- TBC1D9 (TBC1 domain family member 9)
- RIPPLY3 (ripply transcriptional repressor 3)
- ANAPC10 (anaphase promoting complex subunit 10)
- SPATA17 (spermatogenesis associated 17)
- MSN (moesin)
- GYPB (glycophorin B (MNS blood group))
- KCNG2 (potassium voltage-gated channel modifier subfamily G member 2)
- FREM3 (FRAS1 related extracellular matrix 3)
- PABPC4L (poly(A) binding protein cytoplasmic 4 like)
- ELF2 (E74 like ETS transcription factor 2)
- CACNB2 (calcium voltage-gated channel auxiliary subunit beta 2)
- LINC00499 (long independently transcribed non-coding RNA 499)
- FDPSP2 (farnesyl diphosphate synthase pseudogene 2)
- RNF150 (ring finger protein 150)
- GAB1 (GRB2 associated binding protein 1)
- DTX2 (deltex E3 ubiquitin ligase 2)
- MTARC2 (mitochondrial amidoxime reducing component 2)
- PDE1C (phosphodiesterase 1C)
- UGT2B15 (UDP glucuronosyltransferase family 2 member B15)
- ZNF490 (zinc finger protein 490)
- AKAP6 (A-kinase anchoring protein 6)
- WNT5A (Wnt family member 5A)
- SPI1 (Spi-1 proto-oncogene)
- NRCAM (neuronal cell adhesion molecule)
- SELENOK (selenoprotein K)
- ACTR8 (actin related protein 8)
- OTOA (otoancorin)
- MIR3938 (microRNA 3938)
- LRTM1 (leucine rich repeat transmembrane protein 1)
- RFT1 (RFT1 glycolipid translocator homolog)
- MIR548Q (microRNA 548q)
- PRKCD (protein kinase C delta)
- IL17RB (interleukin 17 receptor B)
- ESRG (embryonic stem cell related)
- DCP1A (decapping mRNA 1A)
- ERC2-IT1 (ERC2 intronic transcript 1)
- H2BC18 (H2B clustered histone 18)
- TASOR (transcription activation suppressor)
- DENND6A (DENN domain containing 6A)
- ARHGEF3-AS1 (ARHGEF3 antisense RNA 1)
- ARF4 (ARF GTPase 4)
- ASB14 (ankyrin repeat and SOCS box containing 14)
- PDHB (pyruvate dehydrogenase E1 subunit beta)
- APPL1 (adaptor protein, phosphotyrosine interacting with PH domain and leucine zipper 1)
- ERG (ETS transcription factor ERG)
- KCTD6 (potassium channel tetramerization domain containing 6)
- ACOX2 (acyl-CoA oxidase 2)
- RPP14 (ribonuclease P/MRP subunit p14)
- FAM107A (family with sequence similarity 107 member A)
- CACNA2D3-AS1 (CACNA2D3 antisense RNA 1)
- EPHA7 (EPH receptor A7)
- PDE12 (phosphodiesterase 12)
- SLMAP (sarcolemma associated protein)
- PXK (PX domain containing serine/threonine kinase like)
- DNASE1L3 (deoxyribonuclease 1L3)
- CHDH (choline dehydrogenase)
- FAM3D (FAM3 metabolism regulating signaling molecule D)
- HESX1 (HESX homeobox 1)
- DNAH12 (dynein axonemal heavy chain 12)
- ABHD6 (abhydrolase domain containing 6, acylglycerol lipase)
- TKT (transketolase)
- MAML3 (mastermind like transcriptional coactivator 3)
- CFAP20DC (CFAP20 domain containing)
- SPATA12 (spermatogenesis associated 12)
- MIRLET7G (microRNA let-7g)
- ALAS1 (5'-aminolevulinate synthase 1)
- TLR9 (toll like receptor 9)
- PPM1M (protein phosphatase, Mg2+/Mn2+ dependent 1M)
- TWF2 (twinfilin actin binding protein 2)
- PIP5K1B (phosphatidylinositol-4-phosphate 5-kinase type 1 beta)
- TMLHE (trimethyllysine hydroxylase, epsilon)
- STIMATE (STIM activating enhancer)
- MUSTN1 (musculoskeletal, embryonic nuclear protein 1)
- STIMATE-MUSTN1 (STIMATE-MUSTN1 readthrough)
- TYW3 (tRNA-yW synthesizing protein 3 homolog)
- IL17RD (interleukin 17 receptor D)
- SNORD69 (small nucleolar RNA, C/D box 69)
- SNORD19 (small nucleolar RNA, C/D box 19)
- SNORD19B (small nucleolar RNA, C/D box 19B)
- NEK4 (NIMA related kinase 4)
- SPCS1 (signal peptidase complex subunit 1)
- FLNB (filamin B)
- MIR135A1 (microRNA 135a-1)
- GLYCTK (glycerate kinase)
- TNNC1 (troponin C1, slow skeletal and cardiac type)
- SEMA3G (semaphorin 3G)
- ITIH1 (inter-alpha-trypsin inhibitor heavy chain 1)
- GNL3 (G protein nucleolar 3)
- GLT8D1 (glycosyltransferase 8 domain containing 1)
- NT5DC2 (5'-nucleotidase domain containing 2)
- UQCC5 (ubiquinol-cytochrome c reductase complex assembly factor 5)
- NISCH (nischarin)
- STAB1 (stabilin 1)
- ITIH4 (inter-alpha-trypsin inhibitor heavy chain 4)
- CCDC66 (coiled-coil domain containing 66)
- WDR82 (WD repeat domain 82)
- TRIP13 (thyroid hormone receptor interactor 13)
- ITIH3 (inter-alpha-trypsin inhibitor heavy chain 3)
- DNAH1 (dynein axonemal heavy chain 1)
- CRYZ (crystallin zeta)
- BAP1 (BRCA1 associated deubiquitinase 1)
- PBRM1 (polybromo 1)
- PHF7 (PHD finger protein 7)
- HS1BP3 (HCLS1 binding protein 3)
- CIMIP6 (ciliary microtubule inner protein 6)

Gene set: ST486
disease: Burkitts lymphoma (Cell Line Ontology, CLO_0009143)
